GO term: negative regulation of vascular associated smooth muscle cell migration
Species: Rattus norvegicus
Database: Gene Ontology annotations
Description: Any process that stops, prevents or reduces the frequency, rate or extent of vascular associated smooth muscle cell migration.
Identifier: GO:1904753
Synonyms: down regulation of vascular associated smooth muscle cell migration; down regulation of vascular smooth muscle cell migration; down-regulation of vascular associated smooth muscle cell migration; down-regulation of vascular smooth muscle cell migration; downregulation of vascular associated smooth muscle cell migration; downregulation of vascular smooth muscle cell migration
Parent terms: is a negative regulation of smooth muscle cell migration; is a regulation of vascular associated smooth muscle cell migration
Regulates: negatively regulates vascular associated smooth muscle cell migration
Aspect: biological process
Evidence codes: IDA direct assay; IEA electronic annotation; IGI genetic interaction; IMP mutant phenotype; ISO sequence orthology

Genes annotated directly (13):
- Drd4 (dopamine receptor D4): involved in, IDA PMID:24888351
- Gna12 (G protein subunit alpha 12): acts upstream of or within, IMP PMID:29453251 | involved in, IEA
- Gna13 (G protein subunit alpha 13): acts upstream of or within, IMP PMID:29453251 | involved in, IEA
- Mir125a (microRNA 125a): involved in, IDA PMID:32319638
- Mir182 (microRNA 182): involved in, IDA (part of cellular response to platelet-derived growth factor stimulus) PMID:28259995; ISO
- Mir322 (microRNA 322): involved in, IDA (results in movement of aortic smooth muscle cell) PMID:23447642
- Mir322-2 (microRNA mir-322-2): involved in, IDA (results in movement of aortic smooth muscle cell) PMID:23447642
- Mirlet7b (microRNA let-7b): acts upstream of, ISO
- Myh9 (myosin, heavy chain 9): involved in, IMP PMID:21598299
- Nfe2l2 (NFE2 like bZIP transcription factor 2): involved in, IMP PMID:23413426
- Ptpn1 (protein tyrosine phosphatase, non-receptor type 1): involved in, IMP PMID:10409197; IMP PMID:12117721; IMP PMID:16373608
- Rhoa (ras homolog family member A): acts upstream of or within, IMP PMID:29453251
- Tafa5 (TAFA chemokine like family member 5): acts upstream of or within, IDA PMID:29453251; IGI with S1pr2 PMID:29453251

Genes annotated directly: involved in, ISO (17):
- Adipoq (adiponectin, C1Q and collagen domain containing)
- Gper1 (G protein-coupled estrogen receptor 1)
- Mef2c (myocyte enhancer factor 2C)
- Mir137 (microRNA 137)
- Mir140 (microRNA 140)
- Mir21 (microRNA 21)
- Mir214 (microRNA 214)
- Mir218-1 (microRNA 218-1)
- Mir218-2 (microRNA 218-2)
- Mir223 (microRNA 223)
- Mir34a (microRNA 34a)
- Mir503 (microRNA 503)
- Mir503-2 (microRNA mir-503-2)
- Mir665 (microRNA 665)
- Myocd (myocardin)
- Prkg1 (protein kinase cGMP-dependent 1)
- Tpm1 (tropomyosin 1)
